GO term: Golgi-associated vesicle
Species: Macaca mulatta
Database: Gene Ontology annotations
Description: Any vesicle associated with the Golgi complex and involved in mediating transport within the Golgi or between the Golgi and other parts of the cell.
Identifier: GO:0005798
Parent terms: is a cytoplasmic vesicle
Child terms with annotated genes: COPI-coated vesicle (24); trans-Golgi network transport vesicle (33); Golgi-associated vesicle membrane (44)
Aspect: cellular component
Evidence codes: IBA biological aspect of ancestor; IEA electronic annotation; ISS sequence or structural similarity

Genes annotated directly (1):
- APP (amyloid beta precursor protein): located in, IEA; ISS

Genes annotated directly: is active in, IBA (4):
- CHIC2 (cysteine rich hydrophobic domain 2)
- MAP6D1 (MAP6 domain containing 1)
- MAP6 (microtubule associated protein 6)
- G7NLD8

Genes annotated directly: located in, IEA (4):
LRRK2, ADAM10, COPB1, AP1G2

Further genes annotated to more specific terms (62):
- A0A5F7ZKL9
- AFTPH (aftiphilin)
- AP1B1 (adaptor related protein complex 1 subunit beta 1)
- AP1G1 (adaptor related protein complex 1 subunit gamma 1)
- AP1M1 (adaptor related protein complex 1 subunit mu 1)
- AP1M2 (adaptor related protein complex 1 subunit mu 2)
- AP1S1 (adaptor related protein complex 1 subunit sigma 1)
- AP1S2 (adaptor related protein complex 1 subunit sigma 2)
- AP1S3 (adaptor related protein complex 1 subunit sigma 3)
- AP4B1 (adaptor related protein complex 4 subunit beta 1)
- ARCN1 (archain 1)
- ATP7A (ATPase copper transporting alpha)
- CIDEB (cell death inducing DFFA like effector b)
- CLBA1 (clathrin binding box of aftiphilin containing 1)
- CLRN1 (clarin 1)
- CLTA (clathrin light chain A)
- CLTB (clathrin light chain B)
- CLTC (clathrin heavy chain)
- CLTCL1 (clathrin heavy chain like 1)
- COPA (COPI coat complex subunit alpha)
- COPB2 (COPI coat complex subunit beta 2)
- COPE (COPI coat complex subunit epsilon)
- COPG1 (COPI coat complex subunit gamma 1)
- COPG2 (COPI coat complex subunit gamma 2)
- COPZ1 (COPI coat complex subunit zeta 1)
- COPZ2 (COPI coat complex subunit zeta 2)
- CSPG5 (chondroitin sulfate proteoglycan 5)
- DIPK2A (divergent protein kinase domain 2A)
- FURIN (furin, paired basic amino acid cleaving enzyme)
- IGF2R (insulin like growth factor 2 receptor)
- ITM2B (integral membrane protein 2B)
- KDELR1 (KDEL endoplasmic reticulum protein retention receptor 1)
- KDELR2 (KDEL endoplasmic reticulum protein retention receptor 2)
- KDELR3 (KDEL endoplasmic reticulum protein retention receptor 3)
- LOC106994601
- PACS1 (phosphofurin acidic cluster sorting protein 1)
- PACSIN1 (protein kinase C and casein kinase substrate in neurons 1)
- RAB12 (RAB12, member RAS oncogene family)
- RAB13 (RAB13, member RAS oncogene family)
- RAB27A (RAB27A, member RAS oncogene family)
- RAB27B (RAB27B, member RAS oncogene family)
- RAB8A (RAB8A, member RAS oncogene family)
- RAB8B (RAB8B, member RAS oncogene family)
- RASSF9 (Ras association domain family member 9)
- SCYL1 (SCY1 like pseudokinase 1)
- SLC18A3 (solute carrier family 18 member A3)
- SLC2A4 (solute carrier family 2 member 4)
- SORT1 (sortilin 1)
- SPG21 (SPG21 abhydrolase domain containing, maspardin)
- SPPL2C (signal peptide peptidase like 2C)
- SPPL3 (signal peptide peptidase like 3)
- STEAP2 (STEAP2 metalloreductase)
- SYNRG (synergin gamma)
- TGOLN2 (trans-golgi network protein 2)
- TICAM2 (TIR domain containing adaptor molecule 2)
- TMED10 (transmembrane p24 trafficking protein 10)
- TMED3 (transmembrane p24 trafficking protein 3)
- TMED7 (transmembrane p24 trafficking protein 7)
- VMA12 (vacuolar ATPase assembly factor VMA12)
- VMA22 (vacuolar ATPase assembly factor VMA22)
- ZDHHC13 (zinc finger DHHC-type palmitoyltransferase 13)
- ZDHHC17 (zinc finger DHHC-type palmitoyltransferase 17)
